FAR1 (Homo sapiens): relations recorded in curated interaction databases

FAR1 interacts with AKAP1 (BioGRID) [PMID 34079125]; ARMC5 (BioGRID) [PMID 35687106]; ATG9A (BioGRID) [PMID 34369648]; ATXN1 (IntAct/BioGRID) [PMID 23275563]; AURKB (BioGRID) [PMID 31586073]; BAG6 (IntAct) [PMID 32814053]; BIRC3 (BioGRID) [PMID 30948266]; BRAF (IntAct/BioGRID) [PMID 31980649]; BRD7 (BioGRID) [PMID 30940648]; CAPZB (BioGRID) [PMID 35271311]; CCDC8 (BioGRID) [PMID 24711643]; CCNF (BioGRID) [PMID 33729478, 36114006]; CD274 (BioGRID) [PMID 32941674]; CDC34 (BioGRID) [PMID 29564676]; CFTR (IntAct/BioGRID) [PMID 26618866, 36012204]; CHMP4B (BioGRID) [PMID 31586073]; CLN3 (BioGRID) [PMID 23464991]; CLUAP1 (BioGRID) [PMID 29615496]; COL26A1 (IntAct) [PMID 32814053]; COQ8A (IntAct/BioGRID) [PMID 32707033]; CTDP1 (IntAct/BioGRID) [PMID 31240132]; CUL3 (IntAct/BioGRID) [PMID 21145461, 35563538]; CUL5 (IntAct/BioGRID) [PMID 21145461]; CUL7 (BioGRID) [PMID 31343991]; CYLD (BioGRID) [PMID 27591049].
FAR1 interacts with DNAJA1 (BioGRID) [PMID 33957083]; DNAJB8 (BioGRID) [PMID 33957083]; DNAJC16 (BioGRID) [PMID 33957083]; DNAJC25 (BioGRID) [PMID 33957083]; DOT1L (BioGRID) [PMID 35850772]; DPP4 (BioGRID) [PMID 34709727]; DUSP2 (BioGRID) [PMID 28675297]; DUSP6 (BioGRID) [PMID 28675297]; DUSP7 (BioGRID) [PMID 28675297]; ECH1 (IntAct) [PMID 29426014]; EGFR (IntAct/BioGRID) [PMID 24797263, 35384245]; EGLN3 (BioGRID) [PMID 26972000]; ESR1 (IntAct/BioGRID) [PMID 31527615]; ESR2 (BioGRID) [PMID 29509190]; FLT4 (IntAct/BioGRID) [PMID 35384245]; GRK6 (IntAct/BioGRID) [PMID 32707033]; GSTK1 (IntAct) [PMID 17353931]; HDAC1 (BioGRID) [PMID 34709266]; IFITM1 (BioGRID) [PMID 34709727]; IFITM3 (IntAct/BioGRID) [PMID 30833792, 34709727]; ILK (IntAct/BioGRID) [PMID 32707033]; IQCB1 (IntAct/BioGRID) [PMID 21565611]; IRAK1 (IntAct/BioGRID) [PMID 32707033]; ITFG1 (BioGRID) [PMID 25437307]; KDM1A (BioGRID) [PMID 34709266].
FAR1 interacts with KIAA1549 (BioGRID) [PMID 31980649]; KIF14 (BioGRID) [PMID 31586073]; KLF11 (IntAct) [PMID 32814053]; KLF15 (IntAct/BioGRID) [PMID 35140242]; KLRD1 (BioGRID) [PMID 33961781]; LMBR1L (BioGRID) [PMID 31073040]; MAD2L2 (BioGRID) [PMID 30022168]; MAP1B (BioGRID) [PMID 35777956]; MAP1LC3B (BioGRID) [PMID 31006538]; MAPK4 (IntAct/BioGRID) [PMID 32707033]; MAPK6 (IntAct/BioGRID) [PMID 26972000]; MEN1 (BioGRID) [PMID 35850772]; MET (IntAct/BioGRID) [PMID 35384245]; MYC (BioGRID) [PMID 29467282]; NEK11 (IntAct/BioGRID) [PMID 32707033]; NR2C2 (BioGRID) [PMID 30463901]; NRBP2 (IntAct/BioGRID) [PMID 32707033]; NTRK3 (IntAct/BioGRID) [PMID 35384245]; NUDCD1 (IntAct) [PMID 29021621]; P2RY6 (IntAct/BioGRID) [PMID 30833792]; PEX14 (IntAct/BioGRID) [PMID 21525035]; PEX3 (BioGRID) [PMID 34079125]; PHB1 (BioGRID) [PMID 27025967]; PHF21A (BioGRID) [PMID 34709266]; PLEKHA4 (BioGRID) [PMID 31091453].
FAR1 interacts with POMK (IntAct/BioGRID) [PMID 32707033]; PRKN (BioGRID) [PMID 35256949, 35509820]; PTPRH (BioGRID) [PMID 28675297]; RAB5IF (IntAct/BioGRID) [PMID 17353931]; RABGAP1L (BioGRID) [PMID 35320721]; RCOR1 (BioGRID) [PMID 34709266]; RIGI (BioGRID) [PMID 32513696]; RIPK4 (IntAct/BioGRID) [PMID 26972000]; RNF4 (BioGRID) [PMID 29180619]; RNF41 (BioGRID) [PMID 29560723]; RUFY1 (BioGRID) [PMID 36282215]; RYBP (IntAct/BioGRID) [PMID 34316702]; SDC3 (BioGRID) [PMID 28675297]; SLC15A3 (IntAct/BioGRID) [PMID 30833792]; SLC16A11 (IntAct) [PMID 28666119]; SLC2A4 (BioGRID/HPRD) [PMID 16396496]; SMYD3 (IntAct) [PMID 17353931]; SNRNP70 (BioGRID) [PMID 29802200]; SPRTN (BioGRID) [PMID 33567341]; STK32C (IntAct/BioGRID) [PMID 32707033]; STK33 (IntAct/BioGRID) [PMID 32707033]; TBC1D32 (BioGRID) [PMID 32060556]; TIPARP (BioGRID) [PMID 35439318]; TMPRSS11B (BioGRID) [PMID 34709727]; TMPRSS2 (BioGRID) [PMID 34709727].
FAR1 interacts with TMPRSS4 (BioGRID) [PMID 34709727]; TNIP2 (BioGRID) [PMID 27609421]; TPTE (IntAct/BioGRID) [PMID 28330616]; TRIM14 (BioGRID) [PMID 29053956]; TRIM66 (BioGRID) [PMID 31753913]; TRIM67 (BioGRID) [PMID 36215168]; TUBA1A (IntAct/BioGRID) [PMID 29568061]; TYRO3 (IntAct/BioGRID) [PMID 35384245]; UBQLN2 (BioGRID) [PMID 30442662]; UNC93B1 (IntAct/BioGRID) [PMID 30833792].